# anthrax disease

Organism: Rattus norvegicus
Source: Alliance of Genome Resources disease annotations
Evidence codes: IDA direct assay

A primary bacterial infectious disease that results in infection located in skin, located in lung lymph nodes or located in gastrointestinal tract, has material basis in Bacillus anthracis, transmitted by contact with infected animals or animal products, transmitted by airborne spores or transmitted by ingestion of undercooked meat from infected animals and has symptom skin ulcer, has symptom nausea, has symptom poor appetite, has symptom bloody diarrhea, has symptom fever or has symptom shortness of breath.

Associated genes (1):
- Antxr2 (ANTXR cell adhesion molecule 2): implicated, IDA PMID:17054395

Identifier: DOID:7427
Synonyms: anthrax
Parent terms: is a primary bacterial infectious disease; is a Bacillaceae Infections
